GLCCI1-DT
Homo sapiens, Enrichr library lncHUB lncRNA Co-Expression

Set type: genes whose expression correlates most with the named gene across public RNA-seq samples
Resource: https://amp.pharm.mssm.edu/lnchub/

Genes (100):
- ABI2 (abl interactor 2)
- APH1B (aph-1B gamma-secretase subunit)
- ARHGAP31 (Rho GTPase activating protein 31)
- ATP13A4 (ATPase 13A4)
- ATP8A1 (ATPase phospholipid transporting 8A1)
- C22orf39 (chromosome 22 open reading frame 39)
- CARF (calcium responsive transcription factor)
- CCSER2 (coiled-coil serine rich protein 2)
- CLASP2 (cytoplasmic linker associated protein 2)
- CREBRF (CREB3 regulatory factor)
- CXXC4 (CXXC finger protein 4)
- CYRIA (CYFIP related Rac1 interactor A)
- DNAJC18 (DnaJ heat shock protein family (Hsp40) member C18)
- DOCK3 (dedicator of cytokinesis 3)
- DPP6 (dipeptidyl peptidase like 6)
- ELMO1 (engulfment and cell motility 1)
- EPC2 (enhancer of polycomb 2)
- EPM2AIP1 (EPM2A interacting protein 1)
- ERCC6L2 (ERCC excision repair 6 like 2)
- FAM168A (family with sequence similarity 168 member A)
- FBXL17 (F-box and leucine rich repeat protein 17)
- FCHSD2 (FCH and double SH3 domains 2)
- FUBP3 (far upstream element binding protein 3)
- FYN (FYN proto-oncogene, Src family tyrosine kinase)
- GLCCI1 (glucocorticoid induced 1)
- GRID1 (glutamate ionotropic receptor delta type subunit 1)
- GRIK5 (glutamate ionotropic receptor kainate type subunit 5)
- HDHD2 (haloacid dehalogenase like hydrolase domain containing 2)
- HIRA (histone cell cycle regulator)
- ICA1L (islet cell autoantigen 1 like)
- JMY (junction mediating and regulatory protein, p53 cofactor)
- KIAA0408 (KIAA0408)
- KIDINS220 (kinase D interacting substrate 220)
- KLHDC1 (kelch domain containing 1)
- KPNA5 (karyopherin subunit alpha 5)
- MAP2 (microtubule associated protein 2)
- MATR3 (matrin 3)
- MEGF9 (multiple EGF like domains 9)
- MGAT4C (MGAT4 family member C)
- MTCL3 (MTCL family member 3)
- NBEA (neurobeachin)
- NCAM1 (neural cell adhesion molecule 1)
- NDFIP1 (Nedd4 family interacting protein 1)
- NR1D2 (nuclear receptor subfamily 1 group D member 2)
- NR3C2 (nuclear receptor subfamily 3 group C member 2)
- NUDT3 (nudix hydrolase 3)
- PAFAH1B1 (platelet activating factor acetylhydrolase 1b regulatory subunit 1)
- PDE8B (phosphodiesterase 8B)
- PDP2 (pyruvate dehydrogenase phosphatase catalytic subunit 2)
- PJA2 (praja ring finger ubiquitin ligase 2)
- PKIA (cAMP-dependent protein kinase inhibitor alpha)
- PLEKHM3 (pleckstrin homology domain containing M3)
- PLPP3 (phospholipid phosphatase 3)
- PPM1L (protein phosphatase, Mg2+/Mn2+ dependent 1L)
- PRTG (protogenin)
- PXK (PX domain containing serine/threonine kinase like)
- RAPGEF2 (Rap guanine nucleotide exchange factor 2)
- RBSN (rabenosyn, RAB effector)
- RCBTB1 (RCC1 and BTB domain containing protein 1)
- RNF146 (ring finger protein 146)
- RNF180 (ring finger protein 180)
- RNF38 (ring finger protein 38)
- RTL5 (retrotransposon Gag like 5)
- RUFY3 (RUN and FYVE domain containing 3)
- SBF2 (SET binding factor 2)
- SCAPER (S-phase cyclin A associated protein in the ER)
- SERINC1 (serine incorporator 1)
- SIK3 (SIK family kinase 3)
- SLC26A7 (solute carrier family 26 member 7)
- SNX1 (sorting nexin 1)
- SOS2 (SOS Ras/Rho guanine nucleotide exchange factor 2)
- SP4 (Sp4 transcription factor)
- SPAG9 (sperm associated antigen 9)
- SPRING1 (SREBF pathway regulator in golgi 1)
- SPTAN1 (spectrin alpha, non-erythrocytic 1)
- STX12 (syntaxin 12)
- SYNJ1 (synaptojanin 1)
- TBC1D5 (TBC1 domain family member 5)
- TCF12 (transcription factor 12)
- TG (thyroglobulin)
- TMEM184C (transmembrane protein 184C)
- TMEM245 (transmembrane protein 245)
- TP53BP1 (tumor protein p53 binding protein 1)
- TRIM23 (tripartite motif containing 23)
- TSHR (thyroid stimulating hormone receptor)
- USP54 (ubiquitin specific peptidase 54)
- UST (uronyl 2-sulfotransferase)
- VPS13D (vacuolar protein sorting 13 homolog D)
- WDR48 (WD repeat domain 48)
- ZBTB4 (zinc finger and BTB domain containing 4)
- ZC3H6 (zinc finger CCCH-type containing 6)
- ZDHHC15 (zDHHC palmitoyltransferase 15)
- ZDHHC2 (zDHHC palmitoyltransferase 2)
- ZEB1 (zinc finger E-box binding homeobox 1)
- ZMIZ1 (zinc finger MIZ-type containing 1)
- ZMYND11 (zinc finger MYND-type containing 11)
- ZNF154 (zinc finger protein 154)
- ZNF510 (zinc finger protein 510)
- ZSWIM5 (zinc finger SWIM-type containing 5)
- ZYG11B (zyg-11 family member B, cell cycle regulator)
